ganglion - Large Intestine
Homo sapiens, Enrichr library HuBMAP ASCTplusB augmented 2022

Set type: marker genes of a cell type
Resource: https://hubmapconsortium.github.io/ccf-asct-reporter/

Genes (102):
RP11-290L7.5, RP11-292I17.1, RP11-282M24.1, RP11-294C11.11, RP11-281H11.2, RP11-271K11.6, RP11-290L1.7, RP11-290P14.2, RP11-274B21.1, RP11-288K12.1, RP11-281B1.2, RP11-281P11.1, RP11-274J15.2, RP11-270B14.1, RP11-291O7.1, RP11-293A21.2, RP11-287D1.3, RP11-271K11.1, RP11-272L13.2, RP11-274B21.4, RP11-282M16.1, RP11-289I10.3, RP11-291H24.1, RP11-274B21.2, RP11-274B21.3,
RP11-274B21.5, RP11-274E7.1, RP11-289K10.1, RP11-293D9.2, RP11-272G22.1, RP11-290O12.1, RP11-272G22.2, MAP2, RP11-270L13.1, RP11-289I10.2, RP11-290H9.2, RP11-285M22.2, RP11-291C6.1, RP11-272G22.3, RP11-286B5.1, RP11-292K15.2, RP11-286H14.1, RP11-272P10.3, RP11-281O15.7, RP11-291L22.9, RP11-273P3.1, RP11-289A15.1, RP11-288G3.4, RP11-288G3.3, RP11-274E6.1,
RP11-284H12.1, RP11-285A15.1, RP11-293I14.2, RP11-288D15.1, RP11-289E15.1, RP11-270C12.3, RP11-290L1.4, RP11-287F9.1, RP11-284B18.3, RP11-286H14.4, RP11-294C11.3, RP11-274B21.12, RP11-286N22.8, RP11-290L7.3, PRPH, RP11-270M14.1, RP11-294C11.1, RP11-283C24.2, RP11-272J7.6, RP11-274B21.13, RP11-272L13.4, RP11-288C17.1, RP11-28O3.1, RP11-291L19.1, RP11-286H14.2,
RP11-288E14.2, RP11-290L1.6, RP11-290D2.5, RP11-293B7.1, RP11-290I21.2, RP11-274E7.2, RP11-270F18.2, RP11-294C11.10, RP11-272M24.2, RP11-284L19.1, RP11-274B18.3, RP11-287J9.1, RP11-271C24.3, RP11-271K11.5, RP11-288H12.3, RP11-293B20.2, RP11-293F5.8, RP11-281O15.2, RP11-292B8.2, RP11-281O15.5, RP11-281J9.1, RP11-293G6__B.8, RP11-293K19.1, RP11-28P17.3, RP11-288C17.3,
RP11-292K15.1, RP11-28B23.1
